Organism: Homo sapiens
Source: Enrichr library DSigDB
Set type: genes related to a drug: targets, kinase assay hits, perturbation signatures and literature links
Resource: http://tanlab.ucdenver.edu/DSigDB/DSigDBv1.0/

Genes (11):
ABCB1, APAF1, ATXN2, DRD1, EHMT2, IDH1, KDM4A, MDM2, MDM4, MITF, TDP1

Gene set: CEPHARANTHINE CTD 00000320
